Organism: Canis lupus familiaris
Source: Gene Ontology annotations
Aspect: molecular function
Evidence codes: IBA biological aspect of ancestor; IEA electronic annotation

Genes annotated directly (3):
- LOC119864316 (U1 spliceosomal RNA): enables, IEA
- PRPF39 (pre-mRNA processing factor 39): contributes to, IBA | enables, IEA
- SNRPC (small nuclear ribonucleoprotein polypeptide C): enables, IEA

Complexes and other annotated entities (5):
- familiaris (dog) lncRNA (ENSCAFG00000054154.1): enables, IEA
- familiaris (dog) lncRNA (ENSCAFG00000058456.1): enables, IEA
- familiaris (dog) lncRNA (ENSCAFG00030007234.1): enables, IEA
- familiaris (dog) lncRNA (ENSCAFG00030007386.1): enables, IEA
- familiaris (dog) lncRNA (ENSCAFG00845009718.1): enables, IEA

GO term: pre-mRNA 5'-splice site binding
Binding to a pre-mRNA 5' splice site sequence.
Identifier: GO:0030627
Synonyms: pre-mRNA 5' splice site binding
Parent terms: is a pre-mRNA binding
